hematopoietic or lymphoid organ development
Macaca mulatta, Gene Ontology annotations

The process whose specific outcome is the progression of any organ involved in hematopoiesis (also known as hemopoiesis) or lymphoid cell activation over time, from its formation to the mature structure. Such development includes differentiation of resident cell types (stromal cells) and of migratory cell types dependent on the unique microenvironment afforded by the organ for their proper differentiation.

Identifier: GO:0048534
Synonyms: haematopoietic or lymphoid organ development; haemopoietic or lymphoid organ development; hemopoietic or lymphoid organ development
Parent terms: is a animal organ development; part of immune system development
Child terms with annotated genes: lymph node development (5); spleen development (12); mucosa-associated lymphoid tissue development (1); thymus development (11); bone marrow development (5)
Aspect: biological process
Evidence codes: IEA electronic annotation

Genes annotated directly (1):
- LTBR (lymphotoxin beta receptor): involved in, IEA

Further genes annotated to more specific terms (29):
AIRE, CXCR5, CXCL13, ADAM17, EPHB3, PITX2, FADD, TCF21, NKX2-5, SBDS, TP53, BAP1, TRAF3IP2, RIPK3, CITED2, ZBTB1, PCID2, HES1, SHH, HAND2, FOXE1, LRRC17, PTPRC, LRP5, FOXN1,
FGF10, CDH17, NXPE3, ARTN
